amino acid export across plasma membrane (GO:0032973)
Homo sapiens, miEAA, GO Annotations indirect mature

microRNAs (31):
hsa-let-7b-5p, hsa-miR-124-3p, hsa-miR-1281, hsa-miR-155-5p, hsa-miR-16-5p, hsa-miR-193b-5p, hsa-miR-2116-3p, hsa-miR-30a-5p, hsa-miR-3170, hsa-miR-3176, hsa-miR-3661, hsa-miR-3922-3p, hsa-miR-4691-5p, hsa-miR-4733-3p, hsa-miR-4757-5p, hsa-miR-4778-3p, hsa-miR-492, hsa-miR-5193, hsa-miR-631, hsa-miR-660-3p, hsa-miR-6744-3p, hsa-miR-6749-3p, hsa-miR-6791-3p, hsa-miR-6792-3p, hsa-miR-6829-3p,
hsa-miR-6855-5p, hsa-miR-6875-3p, hsa-miR-6878-3p, hsa-miR-6881-3p, hsa-miR-6890-5p, hsa-miR-877-3p
